Kinase: EIF2AK2 (eukaryotic translation initiation factor 2 alpha kinase 2)
Organism: Homo sapiens
Source: KEA3, mentha library
Content: binding partners from mentha

Interacting proteins (107):
- ADARB1 (adenosine deaminase RNA specific B1)
- ATP6V1F (ATPase H+ transporting V1 subunit F)
- CAND1 (cullin associated and neddylation dissociated 1)
- CCDC124 (coiled-coil domain containing 124)
- CCNA2 (cyclin A2)
- CDC37 (cell division cycle 37, HSP90 cochaperone)
- CDC42 (cell division cycle 42)
- CDCA5 (cell division cycle associated 5)
- CDK1 (cyclin dependent kinase 1)
- CDK3 (cyclin dependent kinase 3)
- CHMP4B (charged multivesicular body protein 4B)
- CHUK (component of inhibitor of nuclear factor kappa B kinase complex)
- CUL3 (cullin 3)
- CYP1A1 (cytochrome P450 family 1 subfamily A member 1)
- DBNL (drebrin like)
- DHX30 (DExH-box helicase 30)
- DHX58 (DExH-box helicase 58)
- DHX9 (DExH-box helicase 9)
- DICER1 (dicer 1, ribonuclease III)
- DLD (dihydrolipoamide dehydrogenase)
- DLST (dihydrolipoamide S-succinyltransferase)
- DNAJC3 (DnaJ heat shock protein family (Hsp40) member C3)
- EBNA1BP2 (EBNA1 binding protein 2)
- EDC4 (enhancer of mRNA decapping 4)
- EIF2A (eukaryotic translation initiation factor 2A)
- EIF2AK2 (eukaryotic translation initiation factor 2 alpha kinase 2)
- EIF2S1 (eukaryotic translation initiation factor 2 subunit alpha)
- EIF6 (eukaryotic translation initiation factor 6)
- ELAVL1 (ELAV like RNA binding protein 1)
- FANCC (FA complementation group C)
- FARSA (phenylalanyl-tRNA synthetase subunit alpha)
- FARSB (phenylalanyl-tRNA synthetase subunit beta)
- FTSJ3 (FtsJ RNA 2'-O-methyltransferase 3)
- GABARAPL2 (GABA type A receptor associated protein like 2)
- GNL3 (G protein nucleolar 3)
- GPX7 (glutathione peroxidase 7)
- GTPBP4 (GTP binding protein 4)
- H1-2 (H1.2 linker histone, cluster member)
- H2AC20 (H2A clustered histone 20)
- H2AC8 (H2A clustered histone 8)
- HDGF (heparin binding growth factor)
- HECW2 (HECT, C2 and WW domain containing E3 ubiquitin protein ligase 2)
- HNRNPC (heterogeneous nuclear ribonucleoprotein C)
- HNRNPCL1 (heterogeneous nuclear ribonucleoprotein C like 1)
- HSP90AA1 (heat shock protein 90 alpha family class A member 1)
- HSP90AB1 (heat shock protein 90 alpha family class B member 1)
- IFI16 (interferon gamma inducible protein 16)
- IFRD1 (interferon related developmental regulator 1)
- IGF2BP2 (insulin like growth factor 2 mRNA binding protein 2)
- IGF2BP3 (insulin like growth factor 2 mRNA binding protein 3)
- IKBKB (inhibitor of nuclear factor kappa B kinase subunit beta)
- IL7R (interleukin 7 receptor)
- ILF2 (interleukin enhancer binding factor 2)
- ILF3 (interleukin enhancer binding factor 3)
- IQCF1 (IQ motif containing F1)
- ISG15 (ISG15 ubiquitin like modifier)
- JAK1 (Janus kinase 1)
- JUN (Jun proto-oncogene, AP-1 transcription factor subunit)
- KCTD17 (potassium channel tetramerization domain containing 17)
- LMNA (lamin A/C)
- LYAR (Ly1 antibody reactive)
- MACROD1 (mono-ADP ribosylhydrolase 1)
- MAP3K5 (mitogen-activated protein kinase kinase kinase 5)
- MAP3K7 (mitogen-activated protein kinase kinase kinase 7)
- MAVS (mitochondrial antiviral signaling protein)
- MCM2 (minichromosome maintenance complex component 2)
- MECP2 (methyl-CpG binding protein 2)
- METAP2 (methionyl aminopeptidase 2)
- MIDEAS (mitotic deacetylase associated SANT domain protein)
- MOV10 (Mov10 RNA helicase)
- NOC3L (NOC3 like DNA replication regulator)
- NOP2 (NOP2 nucleolar protein)
- NOP53 (NOP53 ribosome biogenesis factor)
- NPM1 (nucleophosmin 1)
- NTRK1 (neurotrophic receptor tyrosine kinase 1)
- PABPC4 (poly(A) binding protein cytoplasmic 4)
- PDGFRB (platelet derived growth factor receptor beta)
- PPP1CA (protein phosphatase 1 catalytic subunit alpha)
- PPP1CC (protein phosphatase 1 catalytic subunit gamma)
- PPP2R5A (protein phosphatase 2 regulatory subunit B'alpha)
- PRKRA (protein activator of interferon induced protein kinase EIF2AK2)
- PRKRIP1 (PRKR interacting protein 1)
- PTEN (phosphatase and tensin homolog)
- PTGES3 (prostaglandin E synthase 3)
- PURA (purine rich element binding protein A)
- RPL10 (ribosomal protein L10)
- RPL6 (ribosomal protein L6)
- RPLP0 (ribosomal protein lateral stalk subunit P0)
- RPS2 (ribosomal protein S2)
- RPS3A (ribosomal protein S3A)
- SCARB2 (scavenger receptor class B member 2)
- SSB (small RNA binding exonuclease protection factor La)
- STAT1 (signal transducer and activator of transcription 1)
- STAT3 (signal transducer and activator of transcription 3)
- STAU1 (staufen double-stranded RNA binding protein 1)
- STAU2 (staufen double-stranded RNA binding protein 2)
- TARBP2 (TARBP2 subunit of RISC loading complex)
- THAP12 (THAP domain containing 12)
- TOLLIP (toll interacting protein)
- TOP1 (DNA topoisomerase I)
- TP53 (tumor protein p53)
- TRAF2 (TNF receptor associated factor 2)
- TRAF5 (TNF receptor associated factor 5)
- TRAF6 (TNF receptor associated factor 6)
- TYK2 (tyrosine kinase 2)
- XRN2 (5'-3' exoribonuclease 2)
- ZNF346 (zinc finger protein 346)
